Gene set: Spinal nucleus of the trigeminal, caudal part
Species: Mus musculus
Database: Enrichr library Allen Brain Atlas
Set type: genes expressed above or below the brain average in a brain structure
Resource: http://www.brain-map.org/

Up-regulated or higher (301):
Fbln7, Apln, Camsap3, Fam151b, Adgre5, Uaca, H2aj, Itgb1bp2, Amotl2, Gpank1, Olr1, Trip4, Ibsp, Pwwp3a, Kcnh5, Atg16l2, Bcl7b, Impdh1, Atp1a4, Rrh, Il18rap, C14ORF39, Nat10, Zdhhc1, C11ORF70,
Mrap2, Galnt5, Cnfn, E2f4, Vash2, Zkscan2, C11ORF73, Pfkfb1, Kcnip1, Ints2, Aass, Adam7, Cnot6, Cd38, Sit1, Kcnk5, Erbb3, Aspg, Cdh3, Rhbdd3, Hoxb2, Dram2, Slc40a1, Slc34a1, Il17f,
Hoxa5, Polm, Vwa5a, Higd1a, Spata22, KIAA1919, Litaf, Ikzf4, 2510039O18Rik, Cpvl, Clec4a2, Ticam2, Dock8, Iqcf5, Hand1, Sirt6, Ugt2a3, Pax8, Ebf3, Mmp25, Gpx5, Il4ra, Adamts5, Ptpn7, C14ORF93,
Ubtd1, Il17d, Cacna2d4, B3galt5, Hoxa2, Rtp1, Nmu, Tmed6, Tns4, Fbxo36, Ghrh, Hoxb6, Pgap1, Ppwd1, Dpys, Ebf1, Engase, Evi2a, Lyzl6, Septin1, Elmod3, Htr5a, Hmgxb4, Plcd4, Ing5,
Rhof, Kirrel1, Chrna1, Cblif, Gna13, Sfmbt2, N4bp2, Tnfrsf1a, Gja8, Nfam1, Dusp28, Hoxb5, Plin4, Eid2b, C9ORF171, Glud1, Samd4, Hmgcll1, Kif15, Gimap1-gimap5, C16ORF72, Cdkn2aip, Rin2, Erbb2, Clgn,
Ak8, Ubxn7, Sstr5, Tmem171, Tnni2, Pla2g2d, Gen1, Cyp26b1, Gfer, Mat1a, Gp2, Pigz, Gas2, TAS2R41, Tgfbrap1, Eci2, Taf13, Sema5b, Chrne, Fam161a, Septin10, Sack1b, Sart1, Cd274, C16ORF54,
Slco1c1, Lrig2, Tcaf2, Krt79, Adam32, Stat5a, Rnaseh2a, Slc22a6, Kcnq1, Clca2, Podn, Pdlim2, Taf1d, Vars2, Troap, Cetn2, Sall3, Trim29, Kansl1l, Paqr3, Txlng, Baz1a, Hepacam, Cited1, CYP4F8,
Slc22a8, Fap, Nfe2l2, C9ORF173, Mc4r, Gadd45b, Ddit4, Gldn, Wnt1, Capg, Dcaf10, ZNF438, Fndc7, Rarres1, Gsc, Mzt1, Nat9, Gabra2, Osgepl1, Vegfa, Rgs10, Galnt6, Nudt17, ZNF764, Dmrt3,
Fastkd1, Arsi, Ptcra, Zfp511, Cfap263, Eaf1, Ldlrap1, Glod5, Ralgps1, Cenpl, Adcy4, Nr1h2, Shld2, Lyg1, Foxl1, Dda1, Crlf2, Creb3l1, Glyat, Spz1, Rasal3, Yod1, Septin14, Tas1r3, Cdx2,
Hoxc6, Hibch, Fam171a2, Trmt2b, Krt26, Cep57l1, Scube3, Gemin7, Faf1, Ccdc59, Slc36a4, Foxd1, Ska1, Ptgfr, Slc16a11, Fbn2, Zfp24, Ephb4, SERPINB1, Fut7, Cmc1, Spice1, Afm, Reep4, Sned1,
Pold3, Grik4, Asb6, Mpz, Slc25a30, Spata20, Chic2, Morc4, Ikzf1, Mbp, Cfd, Zfp654, Tbc1d12, Fbxo24, ZNF559-ZNF177, Hoxa4, Fgfrl1, Gm2a, Ddx19b, C15ORF48, Atp6v1g1, CST9L, HIST2H2BF, Tifa, Pla2g12a,
Lpar6, F2rl2, Prkcq, Pcdhb2, Prkd1, Rbm19, C6ORF118, Pnlip, ZNF384, Hoxc4, Ptger4, Rab38, Cbx1, Tlr7, Rilp, Krt81, Mos, Adamts20, Thg1l, Fam168b, Mrpl37, Gbx1, Trpm2, Eps8l1, Ptrh1,
Pcdhb3

Down-regulated or lower (300):
Ablim3, Acad10, Adam11, Adipoq, Agr3, Aicda, Aldh3a2, Aldh6a1, Alkbh3, Angel2, Anks3, Anxa13, Apex2, Arcn1, Arid3b, Arl2bp, Armcx2, Arpc1a, As3mt, Atad1, Atg13, Atp6v1f, Rad54l, Atxn7l1, Avpr1a,
Banf1, Barx2, Bbs4, Bbs9, Btbd7, C12ORF10, C3ORF33, C7ORF43, Camsap2, Cbx7, Cby1, Ccdc117, Ccdc28a, Ccdc97, Ccnl1, Cd69, Cd9, Cdc42ep2, Chac2, Churc1, Cib2, Cnot6l, Cnpy4, Cntnap3, Cog2,
Col6a2, Commd10, Commd3, Comt, Coq7, Crabp1, Crtc3, Csnk1e, Ctxn2, Cyb561d2, Cyb5r4, Cybb, Cyc1, Cyp17a1, CYP4F22, Dcaf13, Dct, Dctn3, Dctn4, Ddx39a, Dhx30, Dlx5, Dohh, Dtx2, Dvl1,
Dym, Dync1li1, Ect2, Edem3, Eef1b2, Egfl7, Egln2, Eif2s1, Eif4e2, Enox1, Enpp3, Enpp5, Erp44, Esco1, Etfdh, Exoc7, Exosc10, Exosc7, Fam110a, Fbxw11, Fcf1, Fem1b, Fermt2, Ferry3, Fgd5,
Fgd6, Fhip2a, Fibin, Ftsj3, Fxr1, Gabra1, Gast, Gigyf2, Glt6d1, Gmeb1, Gpr142, Gps1, Gramd1a, Grip1, Grn, Gtf3c2, Hbs1l, Hdgfl2, Herc1, Hsd17b10, Hsp90aa1, Iah1, Il4, Ivns1abp, Katnal1,
Kbtbd2, Kbtbd7, Kif23, Klhdc8b, Lin37, Llgl2, Lrrc10, Lrrc8d, Lrrn3, Lrtm1, Lsm5, Lyrm4, Marchf10, Mau2, Mcfd2, Mcm4, Mcrip1, Mdfi, Me2, Med27, Mettl22, Mfrp, Mfsd11, Mid1, Mitd1,
Mgat1, Morn4, Mrpl35, Mrpl50, Mms19, Mtif2, Mtmr10, Mtmr9, Mttp, Ncoa3, Ndufaf3, Ndufs4, Nin, Npas1, Npepps, Nr2c1, Nrarp, Nsun4, Nudc, Nudt1, Olfm4, P4ha1, Pa2g4, Padi6, Pank1,
Pcbp4, Pcgf1, Pdcd6, Pgrmc2, Phf13, Phyh, Pik3c2g, Pik3r4, Pip4k2b, Pkia, Pkm, Polb, Pou2af1, Ppp1r11, Ppp1r9a, Pprc1, Prkra, Prox1, Prr12, Psme3ip1, Ptgs2, Ptprn2, Ptpro, Rab11fip3, Rab11fip4,
Rab1a, Rab24, Rac3, Ranbp1, Rbpms2, Rchy1, Rcor2, Rfwd3, Rhbdl1, Rit1, Rnasek, Rnf14, Rpap3, Rpl22, Rps21, Rps3, RSPH3, S1pr1, Sav1, Sdhc, Selenow, Sema3c, Serac1, Setdb2, Setx,
Sfxn2, Shmt1, Sil1, Slc12a7, Slc1a5, Slc25a27, Slc25a32, Slc25a42, Slc30a1, Sncg, Snx6, Spats2, Spcs1, Spef1, St3gal4, St6gal2, Stat6, Stk16, Stx5a, Syngr1, T, Tbc1d10c, Tent5b, Tgds, Thsd1,
Tigd2, Tle3, Tln1, Tm9sf3, Tmbim6, Tmco6, Tmed3, Tmeff2, Tmem183a, Tmem192, Tmem38a, Tnfsf15, Tnr, Toe1, Top3a, Tpst1, Trappc9, Trpt1, Tsga13, Tsku, Tsnax, Tspan31, Tubgcp3, Tubgcp6, Tusc3,
Ube2a, Ube2k, Upf1, Use1, Usp4, Usp46, Utp15, Vps11, Vps26a, Vti1b, Wdr26, Wdr5, Wdr74, Wrnip1, Wwp2, Xylt2, Ybx1, Zfp207, Zfp280d, Zfp410, Zhx1, ZNF236, ZNF25, ZNF644, ZNF790
